Organism: Homo sapiens
Source: Harmonizome dataset CCLE Cell Line Gene Mutation Profiles
Set type: cell line
Association: gene-cell line associations by mutation of gene in cell line
Measurement: gene mutation by hybrid capture sequencing

Genes (106):
AAK1 ADAM18 ADAM28 ADAMTS18 ADGRB3 ADGRG4 ADHFE1 AKAP12 ALPK2 APC ARHGEF10 AURKC BRD2 CACNB2 CCNB1IP1 CD40LG CEP43 CHD5 CLK3 CLTCL1 COL3A1 CREB3L2 CSF1R DFFA DGKB
EIF4A2 EIF4G1 EP300 EPHA3 EPHA6 EPHA8 EPHB3 EPHB4 ETV1 FANCG FGFR2 FGFR3 FLI1 FN1 GRB7 GRIA3 GUCY2C GUCY2D HDAC2 HOXA11 ILK INSRR ITGA10 ITPR2 KAT6B
KLK7 LGR5 LRP1B MAMDC4 MAML3 MAP3K14 MBIP MCF2 MET MYLK MYLK4 NAV3 NCAM1 NEK3 NEK8 NF1 NOTCH3 NOTCH4 NPM1 NPR1 NR1H2 NRK NUMA1 OBSCN PAX3
PDK1 PGR PIK3C2A PIK3CG PKDCC PRKD1 PRKDC PTPRT RASA1 RB1 RECQL4 RNASEL ROBO2 SETDB1 SNRK STIL STK31 STK38 TAOK3 TLE1 TLK1 TLN1 TMEM123 TNK2 TP53
TP73 TRIO TRPS1 TTN ULK2 VEGFC

Gene set: MKN74
A immortal human stomach-derived cell line cell that has the characteristics: Moderately differentiated adenocarcinoma. Once they were hypodiploids. Cell growth is slow. (Cell Line Ontology, CLO_0050798)
